Organism: Homo sapiens
Source: Enrichr library Rare Diseases AutoRIF ARCHS4 Predictions
Set type: genes associated with a disease
Resource: https://amp.pharm.mssm.edu/geneshot/

Genes (200):
SPATA18 GCN1 UPF1 SNPH CLXN HPCAL4 CCDC17 SPTAN1 RP11-574M7.1 PDXK SZT2 CDK16 LRRC71 RP11-504P24.3 RP11-123C5.5 COL6A4P2 RP11-87C12.2 PPP5C CROCC2 CNGA4 ACTN4 IQCF3 RP3-455J7.3 ATXN2 PACSIN1
DCTN1 KCNH3 BRSK1 FAM216B TSC22D2 DCDC2B PDZD4 INCENP CCDC190 TPPP3 RP11-626I20.1 SEPTIN8 DNAJB2 AP3D1 ATP13A2 APOBEC4 NCDN SEPTIN5 LRRC46 RANGAP1 ANKRD52 ICMT GAS2L2 MINK1 THOP1
MAB21L4 LGI3 ANLN SPEF1 RPS4XP5 SLC17A7 FBXL16 CIT CIMIP1 C11orf16 CCDC33 SREBF2 USP5 KLC2 SH3GLB2 ZMYND10 TEKT4 LMTK3 PLEKHM2 PLEKHB1 SNCB WFDC6 TNPO2 CCDC78 SLC25A23
AP2B1 GIPC1 DNM1 WDR38 PTPA HERC2P4 CR392000.1 AC092066.6 MAP3K10 TAOK2 LMNB2 BAIAP2 CFAP157 SCAF1 KRT78 TUBB4B CEP170B RP11-91P24.1 NCS1 AGAP3 LSS ARHGAP39 TMEM190 TSPAN1 CDK13
ATAD3A CDHR3 TUBA4B SYN1 PPFIA3 SMG5 SCGB1A1 CENPI PIP5K1C GRIN1 DCLK3 KCNJ9 SBF1 PSD RP11-552O4.2 CD164L2 CYP46A1 ABCA2 U2AF2 ODAD2 GIT1 ARFGAP1 PITPNM1 RP11-586E1.1 CRACDL
MAPK8IP1 MAP1A NWD1 KHSRP SPMIP3 AC093642.5 BAIAP3 MAPRE3 RP5-1187M17.10 IFNL1 LYNX1 RSPH1 RP11-467J12.4 RP1-190J20.2 CIBAR2 KIFC1 MYBBP1A PCYT2 ADGRB2 PRKAR1B HCN2 ADAM11 HIRA WFDC2 CALM3
LRRC10B CAPSL TEKT1 PRRC2A RP11-81A22.5 CRNN SGTA PHYHIP ALDH3B1 PRR11 ESPL1 LRRC59 RP11-34P1.4 CDC42BPG NGEF PRKCZ ADAM32 UBXN10 LDLRAD1 ZC3H7B GTF3C1 FAIM2 ASPNAT PRC1 TPPP
ODAD1 CATSPERD FOXJ1 FAM163B SNTN NACC1 SPRR3 POLE DLG4 KNDC1 DNAH3 DNAI2 FBXL19 CFAP100 IKBIP ATXN7L3 CAMK2A CYP2F1 MTSS2 CEP192 DNAJC5 CFAP45 SMPD4 VSTM2L PI4KA

Gene list: Vestibulocochlear dysfunction progressive
